Gene list: rubella
Species: Homo sapiens
Database: Harmonizome dataset GAD Gene-Disease Associations
Description: A viral infectious disease that results_in infection located_in skin, has_material_basis_in Rubella virus, which is transmitted_by droplet spread of oronasal secretions from the infected person through coughing and sneezing, and transmitted_by congenital method. The infection has_symptom rash on the face which spreads to the trunk and limbs, has_symptom fever, has_symptom lymphadenopathy, has_symptom joint pains, has_symptom headache, and has_symptom conjunctivitis. (Human Disease Ontology, DOID_8781)
Set type: disease
Association: gene-disease associations curated from genetic association studies
Measurement: genetic association by data aggregation from genome-wide association and other genetic association studies

Genes (3):
IL12B, TNF, TNFRSF1B
